Gene list: HEY1
Species: Homo sapiens
Database: Harmonizome dataset Pathway Commons Protein-Protein Interactions
Description: hes-related family bHLH transcription factor with YRPW motif 1. This gene encodes a nuclear protein belonging to the hairy and enhancer of split-related (HESR) family of basic helix-loop-helix (bHLH)-type transcriptional repressors. Expression of this gene is induced by the Notch and c-Jun signal transduction pathways. Two similar and redundant genes in mouse are required for embryonic cardiovascular development, and are also implicated in neurogenesis and somitogenesis. Alternative splicing results in multiple transcript variants. [provided by RefSeq, Jul 2008] (NCBI Entrez Gene Database, 23462)
Link: http://www.ncbi.nlm.nih.gov/gene/23462
Set type: interacting protein
Association: protein-protein associations from low-throughput or high-throughput protein-protein interaction data
Measurement: association by data aggregation

Genes (187):
HMGB1, RAE1, CELF2, GCN1, RPL35A, ACTR1A, SNRPA, SRI, TRIP11, FBXW7, RPS27, TUBA1A, BACH1, CUL2, MED30, RER1, RPRD1A, CPSF6, SEC16A, YIPF1, HSP90AA1, ASH2L, RBM39, TRIM33, CEP55,
AP3B1, SMAD9, ARNT, FIP1L1, NUP50, RCBTB1, RPS4X, C1orf35, PTBP3, NCOR1, TARDBP, HIKESHI, MYH10, TOPBP1, SMARCB1, TNPO1, LDHB, DNAJA2, LAPTM5, SKIL, XPO5, RPL30, RNPC3, MAZ, RAN,
SERPINE1, MYOD1, HOXB9, LSM2, MYL12A, THOC2, DAZAP1, SSBP1, CLASP1, RPS10, TXN, COA5, SKA3, RPS7, MYL6, RPS28, PDCD6, ELAVL1, DYNLL2, H1-3, PDCD7, MZT2B, RPL38, RAB1A, CHAF1A,
RAC3, DERL2, GNL3L, SEPTIN9, MSX1, FIS1, ANXA2, TF, HMMR, UPF1, ASF1A, MED8, ANAPC10, RPS14, MAP7D2, GATAD2A, HOXC9, TMED10, BET1, SSRP1, ARCN1, MARK2, KLF16, ARL8B, SNAP29,
CAD, CTPS1, MKI67, ARL1, GIPC1, PLS3, GTSE1, SEC24B, TMPO, HNRNPA1, NUP155, SRP19, COL1A1, SNX3, RBFOX2, BCAS2, IPO5, MARCKS, BCL7C, SMARCA5, RABAC1, HNF4A, LENG1, TIMM44, CDC23,
RAB10, CCDC59, VAT1, SEL1L, TP53, RAB23, POLR2A, XPO1, SNRNP35, GFAP, HEY2, RPS11, CSE1L, CNOT12, IER3IP1, NEFM, UPF2, PRPF31, PRC1, PRPF19, TNPO2, CDK2, TNRC6C, ABL1, ZMAT5,
WDR41, DNAJC9, ZNF768, PRMT1, HOXC8, COX5B, CDC42, NACA, TFCP2, RPS19BP1, TUBA1C, MSANTD4, TAF15, SF3B5, CFL1, HOXA9, RAB8B, CAMSAP3, TUBB, PRKD2, ESS2, TERF2, WDR48, RPL11, SNRPE,
YKT6, GSTP1, LSM14A, SYVN1, GATA1, PPIL1, TIA1, FLYWCH1, DES, ALYREF, SMAD3, SACK1D
